Set: increased circulating phospholipid level
Species: Mus musculus (genes given as human orthologs)
Database: Harmonizome dataset MPO Gene-Phenotype Associations
Description: greater concentration in the blood of the fat derivatives in which one fatty acid has been replaced by a phosphate group (Mammalian Phenotype Ontology, MP_0003980)
Link: http://www.informatics.jax.org/searches/Phat.cgi?id=MP:0003980
Set type: phenotype
Association: gene-phenotype associations from phenotyping studies of knockout mice
Measurement: association by various assays depending on phenotype

Genes (8):
APOE LIPG LPL NR1H4 OSBPL8 SAA1 SCARB1 SPTLC2
